Organism: Homo sapiens
Source: Harmonizome dataset DisGeNET Gene-Disease Associations
Set type: disease
Association: gene-disease associations curated from genetic association studies
Measurement: genetic association by data aggregation from genome-wide association and other genetic association studies

Genes (7):
CD46, CYP1B1, FOXC1, FOXE3, OVOL2, PAX6, PITX2

Set: Anterior Synechiae
Link: https://www.disgenet.org/browser/0/1/0/C0152252
